Transient global amnesia
Homo sapiens, Enrichr library Rare Diseases AutoRIF ARCHS4 Predictions

Set type: genes associated with a disease
Resource: https://amp.pharm.mssm.edu/geneshot/

Genes (200):
ABCC1, ABL1, ACADVL, ACO2, ACTN1, ACTN4, AKT1, AKT1S1, ALDH4A1, ANAPC2, ANKRD52, ANO6, AP2M1, APLP2, ARFGAP1, ARHGAP10, ARHGEF17, ATG9A, ATP2A2, ATRN, BCAR1, BOK, BSG, BTBD2, CALR,
CARM1, CD151, CD81, CDC37, CDC42BPB, CDC42EP1, CENPB, CEP170B, CHPF, CHPF2, CIC, CLCN7, CLPTM1, CLTB, CLUH, CNOT12, COQ8A, CORO6, CRAT, CRTAP, CTIF, CTSA, CYB5R3, DAB2IP, DAPK3,
DNASE1L1, DPP7, DVL1, EFEMP2, EHD2, EIF4G1, ERF, ESRRA, FASTK, FHL1, FKBP10, FLII, FLNA, FYCO1, GALNT2, GANAB, GAS6, GBF1, GIPC1, GPC1, GSN, GTF3C1, GYS1, HDLBP, INF2,
INPPL1, INTS1, ITGB5, KIF13A, KIF1C, KLF16, LAMB2, LAMC1, LAMP1, LDHD, LMNA, LONP1, LRP1, LRP5, LZTS2, MAF1, MAFK, MAN1B1, MAP4, MAST2, MEGF8, MFN2, MGAT1, MINK1, MOGS,
MPRIP, MRC2, MTSS2, MXRA8, MYO18A, MYO1C, MYPN, NACC1, NACC2, NAGLU, NCLN, NCOR2, NDST1, NECTIN2, NELFB, NEURL4, NFE2L1, NIBAN2, NOMO1, NOMO2, NOP9, NPLOC4, NUCB1, OBSCN, OGDH,
P4HB, PACSIN3, PC, PFKL, PGM1, PHRF1, PIEZO1, PKD1P1, PLEKHM2, PLOD1, PLXNB2, PLXND1, PNPLA6, PPP1R3C, PPP6R2, PRKACA, PTK7, PTPA, PVR, PXDC1, RAB11FIP5, RNH1, RP11-958N24.1, RPTOR, RRBP1,
RUSF1, RYR1, SBF1, SCAF1, SCRIB, SCYL1, SDF4, SEC61A1, SERPINH1, SH3PXD2A, SHISA4, SLC12A4, SLC20A2, SLC38A10, SLC39A7, SLC4A2, SMG5, SNTA1, SNX33, SORBS3, ST6GALNAC6, STBD1, STK25, STRN4, STUB1,
SUPT6H, SURF4, SVIL, SYDE1, SYNPO, TAOK2, TBC1D9B, TMBIM1, TMED9, TMEM259, TMEM63B, TNS2, TNS3, TPCN1, TPM2, TRIP10, TSPAN4, UPF1, WDR1, YBX3, ZBTB47, ZC3H7B, ZCCHC24, ZDHHC5, ZNF865
